H3K27me3_Skeletal Muscle
Homo sapiens, Harmonizome dataset Roadmap Epigenomics Histone Modification Site Profiles

Set type: histone modification site profile
Association: gene-histone modification site profile associations by modification of histone near gene in cell or tissue
Measurement: histone DNA-binding by ChIP-seq

Genes (537):
A1BG-AS1, ACER1, ACP5, ADAM5, ADAMTS16, ADAMTS19, ADAMTS5, ADAMTSL2, ADAMTSL3, ADCY4, AGPAT4, AGXT, AHCY, AKR7L, AMPD3, AMPH, ANKRD26P3, ANKRD33B, ANXA3, AOC4P, APCDD1L, AQP5, AQP8, ARAP2, ARFGEF3,
ASTN2, ATRNL1, AZGP1, BAIAP2L1, BANF2, BCL2L10, BCL2L14, BCL6B, BDKRB2, BEST2, BHMT, BMAL2, BMP8A, BMP8B, BMPER, BNC2, BRINP3, BRSK1, BTC, BTG4, C1QL3, C6orf132, C8orf34, C9orf50, CACNA1A,
CACNA1S, CACNB4, CADPS, CALCA, CAPSL, CARD9, CCDC170, CCDC172, CCDC175, CCDC88C, CCKBR, CCN4, CD164L2, CD1A, CD24, CD3G, CDC27, CDC42EP1, CDH10, CDH13, CDH18, CDH8, CDRT4, CEP170B, CERS1,
CERS3, CHAD, CHDH, CHN1, CHRM2, CHRM4, CHST4, CLCNKB, CLDN18, CLDN3, CLDN4, CLDN9, CLEC4D, CLEC4G, CLIP3, CLK3, CLVS1, CMA1, CNTN4, CNTN5, CNTN6, CNTNAP2, COL14A1, COL16A1, COL19A1,
COL24A1, COL6A3, COL6A5, COL9A2, COLGALT2, CORT, COX4I2, COXFA4L2, CPE, CPVL, CRACDL, CRYGN, CSHL1, CST2, CST6, CTAGE1, CTNND2, CXCL1, CXCL2, CXCR1, CXCR4, CYP19A1, CYP1B1, CYP27C1, CYP2B7P,
CYP2S1, DAB2, DCAF12L1, DEFB121, DEFB134, DHDH, DKK2, DMRTA1, DNAH9, DNAJB8, DOC2B, DOCK1, DOCK10, DOCK8-AS1, DOK7, DRC2, DRD3, DSC3, DUOX2, DUOXA2, DUSP6, DUSP9, DYNLT5, EDDM3B, EDNRA,
EFHD2, EGFL7, ELAVL3, ELOVL4, ELOVL7, EMB, EMID1, ENDOU, ENO2, EPHB4, EPN3, ERICH3, ETV4, EVC2, F2R, FADS6, FAM135B, FAM138D, FAM20A, FBXO16, FBXW4P1, FCGBP, FEZF1, FFAR2, FGF10,
FLJ36000, FOXC1, FOXG1, FRAS1, FREM3, FRMPD4, FRRS1L, FUT9, FZD6, GABRG2, GADL1, GALNT3, GALNT8, GCKR, GCM2, GDF1, GLB1L3, GNA14, GNAS-AS1, GPC3, GPM6B, GPR143, GPR26, GRIA1, GRIA3,
GRIN2D, GRIN3B, GSTA5, GUCA2A, H1-1, H1-7, H2AC12, H2BC12, HAGHL, HAS2, HCN1, HDAC9, HECW1, HOXD8, HRH3, HS3ST1, HTRA3, IFITM10, IGF2BP2-AS1, IGLL5, IL17RB, IL1RAPL1, IL36A, INSL4, INSM1,
IQCF5, ISL1, ITGA4, ITGA8, ITGBL1, JAKMIP2, KCNA3, KCNA4, KCNAB1, KCNK1, KCNK10, KCNK3, KCNS2, KHDRBS2, KLB, KRT18P55, KRT75, KRTAP2-1, KRTAP5-9, KRTAP9-3, L3MBTL4, LAMA4, LCE1A, LECT2, LHFPL3,
LINC00160, LINC00421, LINC00511, LOC100271832, LOC100507389, LOC100631378, LOC253573, LOC284395, LOC286094, LOC286189, LOC389033, LOC392232, LOC400940, LOC407835, LOC643923, LOC644554, LOC646862, LOC653486, LPAR5, LRFN5, LRRC1, LRRC25, LRRC38, LRRC4, LRRC4C,
LRRC55, LTK, LUZP2, LY6E, LY6E-DT, MALL, MAN1A1, MAP1B, MAP3K15, MARK1, MARK2P9, MAS1, MCC, MCOLN2, MDS2, MFAP2, MIAT, MIR1-1, MIR1179, MIR1228, MIR139, MIR142, MIR181D, MIR3150A, MIR3150B,
MIR3151, MIR320B1, MIR34B, MIR377, MIR4291, MIR4508, MIR4533, MIR596, MME, MMP24, MPEG1, MT1G, MUC6, MYCN, MYEF2, MYH11, MYH7, MYO15B, NAALAD2, NALCN, NANOG, NAT16, NCAM2, NCCRP1, NDST3,
NECTIN4, NEUROD6, NFE2, NID2, NINL, NKX1-2, NLRC3, NMBR, NMUR1, NOG, NOS1, NOTUM, NOX3, NPBWR2, NPW, NR1H4, NRP2, NRROS, NRXN1, NSUN7, NXPH1, OCA2, OLFM3, OLFML2B, OLIG3,
OPN4, OPRK1, OR1D2, OR1G1, OR2K2, OR51D1, OR52L1, OR5AU1, OR7G3, PAMR1, PAWR, PAX4, PCDH10, PCDH17, PCDHAC1, PCDHB1, PCDHB14, PCDHB8, PCDHGA11, PCNX2, PDE1C, PGR, PHLDA2, PHYHIPL, PI3,
PIK3CD-AS1, PIK3R6, PIRT, PIWIL3, PKP3, PLA2G2E, PLA2G7, PLAGL1, PLPP2, PLPPR4, PLXDC2, PODN, POMC, PPARG, PPP1R2B, PRDM14, PREX1, PRKAA2, PRLH, PRM2, PRR35, PRRX1, PTCHD3, PTGER1, PTH,
PTK7, PTPRE, PTPRN2, PVALB, PVALEF, RAB6D, RAC3, RADIL, RBPMS2, RETN, RFX6, RGS11, RHOH, RHOJ, RIPPLY2, RNF150, RNF212, ROCK1P1, ROR2, RPSAP52, RTBDN, RTL4, RYR1, S1PR1, SALL4,
SAMD5, SCGB1C1, SCGB3A2, SCIN, SCML4, SCNN1B, SCRN1, SDC1, SEC14L2, SEC14L4, SEMA3F, SERPINE1, SFRP2, SFTA1P, SGCZ, SH3BP1, SH3GL3, SHCBP1L, SHISA2, SHISAL2B, SIGLEC16, SIGLEC7, SIM1, SKOR1, SLC16A10,
SLC26A8, SLC27A2, SLC27A6, SLC29A2, SLC34A3, SLC46A2, SLC4A11, SLC52A1, SLC5A4, SLC5A8, SLC66A1LP, SLC6A7, SLC7A14, SLC7A8, SLC9A2, SLFN12L, SMAGP, SMIM24, SMIM43, SNAI2, SNX16, SNX31, SOSTDC1, SOWAHB, SOWAHD,
SP5, SPECC1, SPHKAP, SPINK2, SPSB4, SPTB, SRY, SSTR4, ST8SIA2, ST8SIA6, STC1, STK32B, STYK1, SV2A, SYT10, SYT7, TAAR8, TACR3, TBL1Y, TCEAL5, TEX15, TF, TFAP2E, TGFBI, TINAGL1,
TLR2, TM6SF1, TMC3, TMC4, TMC5, TMEM255A, TMEM266, TMEM270, TMEM63C, TMPRSS7, TNFRSF18, TNFRSF19, TNK1, TOR4A, TRABD2A, TRHDE, TRIB3, TRIM58, TRPC5, TRPC6, TRPM3, TRPM6, TUBB3, TUBB4A, UCMA,
UNC80, VWA2, WDR54, WFDC5, WFDC9, WNT3A, ZNF215, ZNF385B, ZNF483, ZNF831, ZNF833P, ZSWIM2
